# dyslexia

Organism: Drosophila melanogaster
Source: Alliance of Genome Resources disease annotations
Evidence codes: IEA electronic annotation

A reading disorder resulting from a developmental reading disability involving the inability to process graphic symbols resulting in impairment of reading ability.

Associated genes (3):
- FoxP (Forkhead box P): implicated via orthology, IEA based on FOXP2 (Hsa)
- CG17528 (uncharacterized protein): implicated via orthology, IEA based on zyg-8 (Cel)
- Dnaaf4 (Dynein axonemal assembly factor 4): implicated via orthology, IEA based on DNAAF4 (Hsa)

Further genes annotated to more specific terms (2):
- Orai (orai)
- Stim (Stromal interaction molecule)

Identifier: DOID:4428
Synonyms: Developmental Dyslexia; developmental dyslexias; developmental reading disabilities; Developmental Reading Disability; Developmental Reading Disorder; developmental reading disorders
Parent terms: is a reading disorder; is a language disorder
Child terms with annotated genes: Stormorken syndrome (2)
